Set: ADAM12
Species: Homo sapiens
Database: Harmonizome dataset Pathway Commons Protein-Protein Interactions
Description: ADAM metallopeptidase domain 12. This gene encodes a member of a family of proteins that are structurally related to snake venom disintegrins and have been implicated in a variety of biological processes involving cell-cell and cell-matrix interactions, including fertilization, muscle development, and neurogenesis. Expression of this gene has been used as a maternal serum marker for pre-natal development. Alternative splicing results in multiple transcript variants encoding different isoforms. Shorter isoforms are secreted, while longer isoforms are membrane-bound form. [provided by RefSeq, Jan 2014] (NCBI Entrez Gene Database, 8038)
Link: http://www.ncbi.nlm.nih.gov/gene/8038
Set type: interacting protein
Association: protein-protein associations from low-throughput or high-throughput protein-protein interaction data
Measurement: association by data aggregation

Genes (15):
- ACTN2 (actinin alpha 2)
- DLL1 (delta like canonical Notch ligand 1)
- EGF (epidermal growth factor)
- FST (follistatin)
- FSTL3 (follistatin like 3)
- GRB2 (growth factor receptor bound protein 2)
- IGFBP3 (insulin like growth factor binding protein 3)
- IGFBP5 (insulin like growth factor binding protein 5)
- ITGA9 (integrin subunit alpha 9)
- ITGB1 (integrin subunit beta 1)
- PACSIN3 (protein kinase C and casein kinase substrate in neurons 3)
- PIK3R1 (phosphoinositide-3-kinase regulatory subunit 1)
- SH3D19 (SH3 domain containing 19)
- SRC (SRC proto-oncogene, non-receptor tyrosine kinase)
- YES1 (YES proto-oncogene 1, Src family tyrosine kinase)
